Phenotype: Vertebral arch anomaly
Species: Homo sapiens
Database: Human Phenotype Ontology gene annotations
Description: A morphological abnormality of the vertebral arch, i.e., of the posterior part of a vertebra.
Identifier: HP:0008438
Synonyms: Vertebral arch abnormalities
Parent terms: is a Abnormal vertebral body morphology
Child terms with annotated genes: Cleft vertebral arch (1); Butterfly vertebral arch (1); Narrow vertebral interpedicular distance (14); Widened interpedicular distance (1); Abnormal vertebral pedicle morphology (1)

Genes with this phenotype in their diseases (1):
- ANKRD11 (ankyrin repeat domain 11): KBG syndrome (OMIM:148050)

Further genes annotated to more specific terms (17):
- CHST3 (carbohydrate sulfotransferase 3)
- DDRGK1 (DDRGK domain containing 1)
- EXOC6B (exocyst complex component 6B)
- FGFR3 (fibroblast growth factor receptor 3)
- GNPTAB (N-acetylglucosamine-1-phosphate transferase subunits alpha and beta)
- HNRNPR (heterogeneous nuclear ribonucleoprotein R)
- JAG1 (jagged canonical Notch ligand 1)
- KIF22 (kinesin family member 22)
- LTBP3 (latent transforming growth factor beta binding protein 3)
- NPR2 (natriuretic peptide receptor 2)
- PDE4D (phosphodiesterase 4D)
- PRKAR1A (protein kinase cAMP-dependent type I regulatory subunit alpha)
- RMRP (RNA component of mitochondrial RNA processing endoribonuclease)
- RNU4ATAC (RNA, U4atac small nuclear)
- SLC35D1 (solute carrier family 35 member D1)
- SMAD4 (SMAD family member 4)
- TONSL (tonsoku like, DNA repair protein)
